PMC10265161-ACEL-22-e13841-s002.pdf-488-TP53 TP53
Homo sapiens, Enrichr library Rummagene transcription factors

Study: PMC10265161
Set type: gene sets mined from supplementary tables of open-access papers
Resource: https://rummagene.com/

Genes (14):
- BTRC (beta-transducin repeat containing E3 ubiquitin protein ligase)
- COMMD4 (COMM domain containing 4)
- COMMD5 (COMM domain containing 5)
- COMMD6 (COMM domain containing 6)
- COMMD9 (COMM domain containing 9)
- CUL1 (cullin 1)
- DCUN1D1 (defective in cullin neddylation 1 domain containing 1)
- DCUN1D5 (defective in cullin neddylation 1 domain containing 5)
- FBXL3 (F-box and leucine rich repeat protein 3)
- FBXO11 (F-box protein 11)
- FBXO21 (F-box protein 21)
- FBXO22 (F-box protein 22)
- FBXO4 (F-box protein 4)
- LMO7 (LIM domain 7)
